Staphylococcus Capsular polysaccharide CP5 (Stap-coc CP5)
Therapeutic Target Database, clinical trial target



Drugs by highest clinical status
Phase 2: PF-06290510
